# ZNF347 (zinc finger protein 347)

Organism: Homo sapiens
Source: ChEA3 tissue library, adipose
Content: genes co-expressed with the factor in samples of this tissue

Co-expressed genes (300):
ALG11, ZNF431, SMAD2, CCDC30, ZNF264, CYB5R5, CYB5R4, AGO3, ABCC9, CFAP251, ZNF670-ZNF695, RDH16, EFHC1, ZNF587, MPV17L, VPS13B, ZSCAN30, AKR1B15, ZNF519, CCDC125, INTU, MYLK3, MTRFR, USF3, MBD5,
TEX9, ZNF470, ZNF814, BAZ2B, ODF2L, GABPB2, GADL1, C4BPB, NOPCHAP1, NRDE2, CCDC171, UNC80, GALR1, PDE6A, RP11-124L9.2, SPEF2, ZNF585B, DENND2C, KMT2A, GLB1L3, CCDC122, ZNF714, SHPRH, SLFN12L, NPAP1,
ABI2, ZNF665, FBXL20, UBN2, TTC34, ADGRF1, RPAP2, DPY19L2P2, TAF8, ZNF791, CAPS2, SCAI, TSEN2, MDM4, EYS, REL, MCM9, ATP10B, TCEANC2, SFT2D2, FGF13, KYNU, MAPKAPK5, ZNF713, KIAA2012,
AL023806.1, ACSM2A, NBPF9, WDPCP, PCM1, POTEC, PHF3, ZNF675, PGM5P2, HYKK, ZNF471, TBC1D32, CFLAR, RBM28, PLEKHA5, LINC02898, TYW5, CFAP69, GOLGB1, ZNF292, ZNF667, ZNF493, ASH1L, FAM228B, WFDC1,
FRK, SPINK9, ZNF562, TNFRSF9, IYD, TCAF2, SLC35E3, LIN28A, FAM47E, AC008072.1, ANKRD36BP2, LRRC57, ANKRD36B, ERVW-1, TUT4, ZNF619, SLC60A2, XRCC2, PATE4, ZKSCAN3, ACSM2B, TMEM236, BRD10, BDP1, HELB,
OLA1P3, SPDYE16, CTD-2311M21.2, OPRM1, ZC3H14, MCF2L2, SCAPER, KCNV1, CTCFL, WHAMMP3, FAM227A, ZFP14, CMSS1, ZNF765, UGT1A1, ZNF660, ALMS1, ZNF674, GIGYF2, NEDD4, FBXL2, HTRA4, ZNF429, ZNF7, NHSL2,
RP11-455G16.1, SLC27A5, WTIP, ZNF440, INO80C, UTRN, GOLGA8R, CYP3A5, ATXN3, RNFT2, FAM241A, SSBP2, EPB41L4A, DNAL1, CEACAM8, NOS1, SACK1F, HTN1, STK33, RP11-10O17.1, LRIG2, KMT2C, CLASP1, TPH2, PEAK1,
EPPIN, ZNF780B, RP11-188C12.2, ZNF708, KCNA7, AK9, NWD1, KIF6, C12orf76, ZNF280D, ANKLE1, AKAP9, KAT6B, QTRT2, PRDM7, ZNF549, ZNF554, FGGY, ZNF208, ZNF844, NFX1, ALOX12P2, PEX26, GFOD2, ARHGEF9,
C12orf60, CATSPER2, ZC3H11D, CHP2, ZNF611, RP11-386I23.1, HELZ, MIPOL1, PCBD2, ASB3, SHISA9, KLRD1, CTD-2554C21.2, C2CD3, OPRD1, ZNF225, LPP, TMPRSS4, XRN1, RP11-169L17.3, OR7D2, NCMAP, HSD17B2, RP11-9J18.1, CPLANE1,
CHD6, ZNF555, KCNB1, FBXO15, BOD1L1, GPR82, RP11-484L7.2, DDHD1, DRC8, CDC42BPA, ZNF283, RASEF, ADGRD2, STK3, CLASP2, BPTF, BCAS4, SEC14L6, TSPAN19, CNOT4, ZNF439, ZNF774, GMEB1, RP11-274B21.1, PLEKHM3,
KANSL1L, DNAH7, PRDM5, FIRRM, SCAND2P, HTN3, CDK12, ACSBG1, GOSR1, KPNA5, FUT2, NF1, ZNF141, MYORG, LDHAL6CP, SPTLC3, C2orf81, ANXA13, SLC6A20, NPAT, DIAPH2, ANKRD20A19P, CNKSR3, ZNF236, RP11-44D5.1,
ZNF250, GATAD2B, KMT2E, MYCBP2, ERC1, RSF1, CHD9, ATP9B, ZNF737, ZBTB37, BTBD7, FSIP2, POTEI, SMG1, CCL28, CSPG4P12, BRAF, QSER1, RPS6KA5, PCDHA9, NIBAN3, RNF115, ALPK1, DIP2C-AS1, USP8
